Disease: Allan-Herndon-Dudley syndrome
Species: Xenopus laevis
Database: Alliance of Genome Resources disease annotations
Description: A syndrome that has material basis in mutation in the MCT8 gene on chromosome Xq13.
Identifier: DOID:0050631
Synonyms: AHDS; Allan-Herndon syndrome; MCT8 (SLC16A2)-specific thyroid hormone cell transporter deficiency; mental retardation and muscular atrophy; Monocarboxylate Transporter 8 (Mct8) Deficiency; Monocarboxylate transporter-8 deficiency
Parent terms: is a X-linked recessive disease; is a syndrome; is a muscular atrophy; is a Muscle Hypotonia; is a X-Linked Intellectual Developmental Disorders
Evidence codes: IEA electronic annotation

Associated genes (2):
- slc16a2.S (solute carrier family 16, member 2 (thyroid hormone transporter) S homeolog): implicated via orthology, IEA based on SLC16A2 (Hsa)
- slc16a2.L (solute carrier family 16, member 2 (thyroid hormone transporter) L homeolog): implicated via orthology, IEA based on SLC16A2 (Hsa)
